ZNF781 (zinc finger protein 781 (pseudogene))
Homo sapiens, TFLink, small- and large-scale evidence

Targets (137):
- TTC1 (tetratricopeptide repeat domain 1)
- SLC6A1 (solute carrier family 6 member 1)
- ALDOA (aldolase, fructose-bisphosphate A)
- DRC2 (dynein regulatory complex subunit 2)
- MLST8 (MTOR associated protein MLST8)
- ANGPTL6 (angiopoietin like 6)
- FMN2 (formin 2)
- AKAP9 (A-kinase anchoring protein 9)
- VOPP1 (VOPP1 WW domain binding protein)
- CD160 (CD160 molecule)
- MAP4K5 (mitogen-activated protein kinase kinase kinase kinase 5)
- PLA2G15 (phospholipase A2 group XV)
- OR7A17 (olfactory receptor family 7 subfamily A member 17)
- SLC22A11 (solute carrier family 22 member 11)
- LPGAT1 (lysophosphatidylglycerol acyltransferase 1)
- FKSG49 (hepatocellular carcinoma-associated antigen HCA25b)
- FCHO2 (FCH and mu domain containing endocytic adaptor 2)
- JHY (junctional cadherin complex regulator)
- ADA (adenosine deaminase)
- TULP2 (TUB like protein 2)
- DRC4 (dynein regulatory complex subunit 4)
- GTF2I (general transcription factor IIi)
- CDC37 (cell division cycle 37, HSP90 cochaperone)
- CLDN23 (claudin 23)
- CASD1 (CAS1 domain sialic acid O acetyltransferase 1)
- SLC25A16 (solute carrier family 25 member 16)
- ACKR2 (atypical chemokine receptor 2)
- DAZAP2 (DAZ associated protein 2)
- TGFB1 (transforming growth factor beta 1)
- C1orf87 (chromosome 1 open reading frame 87)
- CEACAM21 (CEA cell adhesion molecule 21)
- STX4 (syntaxin 4)
- PPP1R42 (protein phosphatase 1 regulatory subunit 42)
- ARHGAP11B (Rho GTPase activating protein 11B)
- AP1S3 (adaptor related protein complex 1 subunit sigma 3)
- WNT8A (Wnt family member 8A)
- COQ10A (coenzyme Q10A)
- NFYC (nuclear transcription factor Y subunit gamma)
- SYCE2 (synaptonemal complex central element protein 2)
- CARS1 (cysteinyl-tRNA synthetase 1)
- EXOSC2 (exosome component 2)
- ACER3 (alkaline ceramidase 3)
- TNRC18 (trinucleotide repeat containing 18)
- NOL6 (nucleolar protein 6)
- CCDC40 (coiled-coil domain 40 molecular ruler complex subunit)
- IL16 (interleukin 16)
- MTFMT (mitochondrial methionyl-tRNA formyltransferase)
- PMM1 (phosphomannomutase 1)
- SLFN12 (schlafen family member 12)
- DDX46 (DEAD-box helicase 46)
- SDC4 (syndecan 4)
- AURKB (aurora kinase B)
- TRIM55 (tripartite motif containing 55)
- CXXC1 (CXXC finger protein 1)
- QSER1 (glutamine and serine rich 1)
- SPATS2L (spermatogenesis associated serine rich 2 like)
- ILDR1 (immunoglobulin like domain containing receptor 1)
- HEBP2 (heme binding protein 2)
- DHPS (deoxyhypusine synthase)
- LUZP1 (leucine zipper protein 1)
- DAGLB (diacylglycerol lipase beta)
- DNAI4 (dynein axonemal intermediate chain 4)
- ARMH3 (armadillo like helical domain containing 3)
- COPS3 (COP9 signalosome subunit 3)
- BORCS6 (BLOC-1 related complex subunit 6)
- TMEM98 (transmembrane protein 98)
- SH2B3 (SH2B adaptor protein 3)
- GXYLT2 (glucoside xylosyltransferase 2)
- KAT8 (lysine acetyltransferase 8)
- TTLL13 (tubulin tyrosine ligase like 13)
- RFC1 (replication factor C subunit 1)
- TRPV1 (transient receptor potential cation channel subfamily V member 1)
- TNFRSF12A (TNF receptor superfamily member 12A)
- C6orf141 (chromosome 6 open reading frame 141)
- GDPD5 (glycerophosphodiester phosphodiesterase domain containing 5)
- FES (FES proto-oncogene, tyrosine kinase)
- MB (myoglobin)
- FRMD7 (FERM domain containing 7)
- IGSF21 (immunoglobin superfamily member 21)
- MIX23 (mitochondrial matrix import factor 23)
- PTK2B (protein tyrosine kinase 2 beta)
- TRPM6 (transient receptor potential cation channel subfamily M member 6)
- NAPSA (napsin A aspartic peptidase)
- ZNF675 (zinc finger protein 675)
- TRIM15 (tripartite motif containing 15)
- SSX7 (SSX family member 7)
- LIPA (lipase A, lysosomal acid type)
- CFAP299 (cilia and flagella associated protein 299)
- GIT2 (GIT ArfGAP 2)
- SDHAF1 (succinate dehydrogenase complex assembly factor 1)
- CTNNA2 (catenin alpha 2)
- SPMIP10 (sperm microtubule inner protein 10)
- DUS2 (dihydrouridine synthase 2)
- ATP9B (ATPase phospholipid transporting 9B)
- AGMAT (agmatinase (putative))
- YEATS2 (YEATS domain containing 2)
- PLA2G4C (phospholipase A2 group IVC)
- TOP3B (DNA topoisomerase III beta)
- CDK4 (cyclin dependent kinase 4)
- NPAT (nuclear protein, coactivator of histone transcription)
- DHTKD1 (dehydrogenase E1 and transketolase domain containing 1)
- LTK (leukocyte receptor tyrosine kinase)
- ELAC2 (elaC ribonuclease Z 2)
- SNAP25 (synaptosome associated protein 25)
- GC (GC vitamin D binding protein)
- RORA (RAR related orphan receptor A)
- CWC25 (CWC25 spliceosome associated protein)
- GLG1 (golgi glycoprotein 1)
- ARPC1A (actin related protein 2/3 complex subunit 1A)
- RND1 (Rho family GTPase 1)
- EIF3F (eukaryotic translation initiation factor 3 subunit F)
- MCTS1 (MCTS1 re-initiation and release factor)
- GALNTL5 (polypeptide N-acetylgalactosaminyltransferase like 5)
- RB1CC1 (RB1 inducible coiled-coil 1)
- PPIP5K2 (diphosphoinositol pentakisphosphate kinase 2)
- RPL36 (ribosomal protein L36)
- VPS39 (VPS39 subunit of HOPS complex)
- ST7L (suppression of tumorigenicity 7 like)
- MED21 (mediator complex subunit 21)
- SPEG (striated muscle enriched protein kinase)
- MTO1 (mitochondrial tRNA translation optimization 1)
- LYN (LYN proto-oncogene, Src family tyrosine kinase)
- UTP4 (UTP4 small subunit processome component)
- PTPN2 (protein tyrosine phosphatase non-receptor type 2)
- ANGEL1 (angel homolog 1)
- NLE1 (notchless homolog 1)
- HAPLN2 (hyaluronan and proteoglycan link protein 2)
- PFAS (phosphoribosylformylglycinamidine synthase)
- ITGAM (integrin subunit alpha M)
- RDH8 (retinol dehydrogenase 8)
- ESPN (espin)
- TNFRSF10B (TNF receptor superfamily member 10b)
- NPLOC4 (NPL4 homolog, ubiquitin recognition factor)
- GDI2 (GDP dissociation inhibitor 2)
- ACACA (acetyl-CoA carboxylase alpha)
- SCN3B (sodium voltage-gated channel beta subunit 3)
- ITIH3 (inter-alpha-trypsin inhibitor heavy chain 3)
